Set: esc
Species: Homo sapiens
Database: Harmonizome dataset GeneRIF Biological Term Annotations
Set type: biological term
Association: gene-biological term associations from literature-supported statements describing functions of genes
Measurement: association by literature curation

Genes (26):
PATZ1 RHOC CEBPB PDIA2 ERP44 POU5F1 BMP7 PRKCD CBX7 ERO1A DEAF1 IGFBP1 SOD2 HOXB4 HMMR CXCL11 PRDX4 PRL FOXP1 MAPK3 ESRRA G3BP1 AIRE CXCR3 RAC1
MAPK1
